Triakis scyllium: curated Gene Ontology annotations
Source: UniProt-GOA
Evidence codes: EXP inferred from experiment; IDA direct assay; ISS sequence or structural similarity

apical plasma membrane (cellular component, GO:0016324)
- slc9a3 (Sodium/hydrogen exchanger 3): located in, EXP PMID:23485868; located in, ISS

cytoskeleton (cellular component, GO:0005856)
- actg1 (Actin, cytoplasmic 2): located in, ISS

dense body (cellular component, GO:0097433)
- actg1: located in, ISS

early endosome membrane (cellular component, GO:0031901)
- slc9a3: located in, ISS

focal adhesion (cellular component, GO:0005925)
- actg1: located in, ISS

intracellular membrane-bounded organelle (cellular component, GO:0043231)
- P83010 (13 kDa protein): located in, IDA PMID:11676495

plasma membrane (cellular component, GO:0005886)
- slc9a3: located in, ISS
- actg1: located in, ISS

recycling endosome membrane (cellular component, GO:0055038)
- slc9a3: located in, ISS

cGMP biosynthetic process (biological process, GO:0006182)
- P55208 (C-type natriuretic peptide prohormone): acts upstream of, ISS

receptor guanylyl cyclase signaling pathway (biological process, GO:0007168)
- P55208: involved in, ISS

sodium ion import across plasma membrane (biological process, GO:0098719)
- slc9a3: involved in, ISS

ATP hydrolysis activity (molecular function, GO:0016887)
- actg1: enables, ISS

identical protein binding (molecular function, GO:0042802)
- slc9a3: enables, ISS

phosphatidylinositol binding (molecular function, GO:0035091)
- slc9a3: enables, ISS

sodium:proton antiporter activity (molecular function, GO:0015385)
- slc9a3: enables, ISS
